Organism: Homo sapiens
Source: Alliance of Genome Resources disease annotations
Evidence codes: IAGP association of genotype and phenotype

Associated genes (1):
- CEP85L (centrosomal protein 85L): implicated, IAGP

Disease: lissencephaly 10
A lissencephaly characterized by variably delayed development, mildly to moderately impaired intellectual development and language delay, seizures, brain features consistent with neuronal migration defects that has material basis in heterozygous mutation in the CEP85L gene on chromosome 6q22.31.
Identifier: DOID:0112229
Synonyms: CEP85L-RELATED CONDITION; LIS10
Parent terms: is a lissencephaly; is a autosomal dominant disease
